GO term: intracellular zinc ion homeostasis
Species: Dictyostelium discoideum
Database: Gene Ontology annotations
Description: A homeostatic process involved in the maintenance of a steady state level of zinc ions within a cell.
Identifier: GO:0006882
Synonyms: cellular zinc ion homeostasis
Parent terms: is a intracellular monoatomic cation homeostasis; is a inorganic ion homeostasis
Aspect: biological process
Evidence codes: IBA biological aspect of ancestor; IEA electronic annotation; ISS sequence or structural similarity

Genes annotated directly (3):
- DDB_G0269332 (cation diffusion facilitator family protein): involved in, IEA; IBA
- DDB_G0282067 (cation diffusion facilitator family protein): acts upstream of or within, ISS | involved in, IBA
- DDB_G0291141 (cation diffusion facilitator family protein): involved in, IEA; IBA
